# H4K5ac_H1 (part 1 of 2)

Organism: Homo sapiens
Source: Harmonizome dataset Roadmap Epigenomics Histone Modification Site Profiles
Set type: histone modification site profile
Association: gene-histone modification site profile associations by modification of histone near gene in cell or tissue
Measurement: histone DNA-binding by ChIP-seq

Genes (5526):
IFIT3, METTL1, MAP3K13, RPIA, ZNF883, DES, NUDCD1, GLO1, ATG4D, RNF175, TBC1D13, MRPL17, GYPC, PHTF1, ZNF548, RPS6KB1, ACSM4, EIF1, CEP104, SMAGP, PAH, TNFAIP2, FLYWCH2, ZC3H8, ZNF143,
MIR4726, NHLRC2, ELK1, ZNF250, MED8, CERS5, LAMB2, DUSP19, TBC1D20, DCBLD2, B2M, AOX1, C19orf44, FOXI3, TUBB4B, RMND5A, DDX39A, ARPC3, PLEKHA1, ABHD10, CCDC134, SPATC1L, PRDM14, PRPF31, CCND2,
PPRC1, SNAI1, PNPLA3, MED13L, CDC42BPG, USP37, SLMO2-ATP5E, LACTB, CENPO, ZNF701, TMEM205, MITD1, UCHL5, ARMC7, C11orf91, SOS2, CYP7B1, TNFRSF10D, RICTOR, PHF7, CCDC32, PIGP, PLXNB1, C1orf52, SCARNA13,
BBS10, DNAJC27, KPNA6, CBX2, EDRF1, POLR2J3, MED12, MRPS12, EDEM2, GTF3C4, TMED3, RFT1, NLE1, LOC93622, NBEA, RASSF2, WIZ, SLC9A7, MOB3A, ZNF75A, MRRF, OAZ3, SHPRH, CRLS1, COX7A2,
RPAP2, CHKB, QNG1, KHDRBS2, PTGR2, TESK2, GALE, RNF146, GABRB1, TUBGCP2, NHSL3, SPATA7, MIR611, UBE2Q1, LINC00235, NF2, ZSCAN25, ALG2, TMEM240, NDUFB3, ZNF367, TMED9, CCNK, RAD9B, ABTB1,
IPO11, MANSC1, BET1, SNAPIN, PMAIP1, CCL2, ATG10, RPL32P3, MTRF1L, GPX1, INSR, TTC21B, HSD17B14, SETMAR, MEA1, ATAD5, CENPA, PRC1, RABGEF1, SLC9A3-OT1, MN1, BCAP29, MAP4K2, RPS28, FTSJ1,
EMC10, MTMR7, PFDN2, RNF121, ANKRD26, ARHGAP17, NONO, ZNF721, GPR63, ISY1-RAB43, KIF20B, PTPRJ, NOL6, SHB, PAM, CLUL1, SGCE, WNT5A, NEDD8, ANXA4, SIL1, INVS, PNPT1, WIPF2, SLC35F1,
OTUD3, HNRNPH3, C9orf43, EIF1AD, FMC1, SMC1B, FBXW4, SNORA33, NKIRAS2, PFDN5, CTNNBL1, MUL1, MRPS21, THADA, LAMTOR3, BCAS2, QRICH1, IARS1, EXOC3L4, LETMD1, ABHD18, TMEM52, SPOCK3, APPL2, TTI2,
MED30, APEH, KCTD15, RANBP10, DXO, C2orf69, PAPSS1, SNX22, FAM3C, SEC24A, MIR4479, POLR2C, AUNIP, ISYNA1, MIR548Z, ATF7, MIF4GD, CCDC28A, PIEZO2, CC2D1B, PRR14, PDE3B, HAT1, LIN52, FKBP8,
DNAI2, CNTD1, XPO7, BHLHE40, YWHAG, CDHR2, CDON, BRD10, FADS2, TFB1M, SRRT, DOLK, MTF2, SNORD50A, NIFK, DDX46, ANAPC11, ATP1B3, NUDT15, SRP14, ADPGK, EGLN2, ERGIC3, MCM4, BROX,
DEGS1, TIMM21, DNAJC18, POM121C, LINC00526, MYSM1, ZNF429, MIB2, CIP2A, ORC5, ZNF302, EFCAB10, SEC62, NADK, MECR, H2AC20, LINC02913, ENPP5, ELP6, CHAMP1, CDK5RAP3, NAPEPLD, MRPL49, INCENP, ANAPC1,
CALR3, RRP1, TRMT61B, HPRT1, ABCA7, DDOST, LRRC20, KNTC1, YTHDF3, MBD5, TTC31, CDK10, TTC4, PLEKHH1, PURB, NLRP14, EEIG2, ARSD, SON, ZNF436-AS1, RFX5, KCTD20, SLC9C1, ZNF557, BORCS8,
USP49, SSBP1, LGMN, ZNF510, GLE1, ENTPD7, DGAT1, TBCEL, PHF14, NAXE, CDADC1, ZNF619, ATG101, MAN1B1, POFUT3, EXOC1, RPL39L, NOA1, ADAMTS3, RALGAPB, PEX26, OGDH, TASOR, MIR4727, LRRFIP2,
GPR153, DPM3, LOC284379, CPLANE1, PSMC4, PRKAR1B, FAS-AS1, THAP2, SNORD139, SKAP2, PAQR9, AAMP, AZI2, RCL1, RALYL, CBL, ERI2, LPCAT4, VPS26A, MIR4453, GFOD2, KANK1, TAFAZZIN, SNRNP48, UBIAD1,
ARL4A, CATSPERE, SRSF11, OFD1, MIER1, CLTC, GLT1D1, PDP1, TBC1D4, RUFY1, NUDT11, RPP40, DHX36, EMC7, GRB10, KATNB1, MKNK1, TENT4B, CALM1, TIMP2, ATG4C, MRGBP, NT5C3B, OXCT1, NR2C2AP,
PFKM, NUDT7, TVP23C, EPHB6, SLFN13, PCYT1A, SLBP, CCT6A, CYB5D1, INPP5B, ADPRM, PPP3CA-DT, COG3, SPC24, TM6SF2, DYNLRB1, CCNT2, PCDH20, PDCD2L, SUMF1, LIMS1, PSMD2, DNAJB2, CPNE8, SLC25A46,
ADD1, THOC5, KIAA1549, RAD51C, BDP1, RREB1, GLYCTK, LYPLAL1, CHTF18, GPBP1, OPTN, PYCR1, ING3, STRN3, CCNT1, TRAPPC9, SUPV3L1, KICS2, MAN1A1, DHRS4, ACVR2A, OGG1, SCAMP1, FAM86C2P, PITPNM1,
CCDC61, TSN, COMMD2, GLRX3, ASB3, CLHC1, SHPK, SERP1, PRKAA2, DNAAF9, EXO5, ANO6, ZNF334, HNRNPA2B1, STK38L, SCRN3, EEF2KMT, CSTF1, MFAP4, SHISAL2B, TCEANC, MICALL2, REEP2, NDUFB5, ASL,
TOP6BL, VPS37A, ZNF711, ZNF843, BOP1, L3MBTL2, CDK3, ZCRB1, MTARC2, GORAB, RTL6, CCNF, ABCF3, NCR1, TAF1, PYGL, CUL9, SYT13, CRAT, SCMH1, PTPN6, MRPL43, SPATA2, SPATA4, IGHMBP2,
MYO9B, LRRIQ3, GRB7, ATXN7L2, ZFAND4, SAYSD1, KANK2, MED1, ZNF665, LOC100288846, TAF1A, ITGA3, RPL38, NXNL2, TCEAL8, GKAP1, VIRMA, CCDC7, KIAA1755, ASIC2, WDR77, CNTROB, ABT1, SYS1, ATP5F1E,
ADAMTS7, DOC2GP, SNORD68, SELENBP1, TTLL7, HIGD2B, BNIP3L, STAG3L2, ATP8B5P, JPT2, ARL6IP6, LAMC1, NUDT21, CLK2, MIR4739, CS, GSTM1, FZD7, RPRD1B, ARMH3, TIPARP, TINAGL1, CENPQ, CTSD, FBXO33,
DMXL2, UBE2G2, SSU72, ZNF12, ZC3H3, APOBEC3H, SYT14, DKC1, HADHB, RAB2B, STAT2, YIPF5, CDIPT, LIMK2, LRCH3, SNHG20, NPAT, LOC284023, LDB3, LOH12CR2, ZNF215, IMP4, EMBP1, ACP1, RPE,
MRPS18C, PTOV1, METAP2, PPA1, MPHOSPH10, GMPS, NOP56, TMEM223, DDX20, CNPY4, BRSK2, SNX5, SP110, PRKAA1, OGFOD3, ZNF653, GMCL1, ERG28, RAPH1, ATP5F1C, EGFEM1P, EOLA2, GH1, ARB2A, SPNS1,
DELE1, SELENOT, C11orf24, IQUB, RNF126, SLC6A6, ZNF614, MYO6, CORO2A, GALNS, B9D1, SLC38A9, CCDC77, BBS1, ATIC, GHITM, COX6A1, INTU, HIBCH, CEP78, TYW3, TMEM167B, CCDC34, BLOC1S5-TXNDC5, LANCL2,
RCN2, GFM1, ANKRD37, SLC13A4, VAMP1, MMS19, MTFR2, PYCR2, CACFD1, FNBP1L, ACAD9, SEC61A2, SLC9A8, DBF4B, ZDHHC22, HLTF, C19orf48P, NUDT14, MYO5A, UBTD2, TMEM175, RAD54B, HEATR1, RLF, DNAJC30,
DNAAF11, LOC339803, ZCCHC9, KRR1, EXTL3, PRMT9, SHARPIN, C8orf76, CLPTM1L, KCTD10, FBXL9P, SH3GLB1, CFL2, TMTC4, BORCS7-ASMT, AP1AR, RBM24, MIR564, ATP9B, YIPF6, SNX3, SMDT1, LZTR1, PHOSPHO2, NDUFS1,
CBX7, STRIP2, RXRA, LRIG3, ATAD1, SMU1, TRMT6, PARD3B, ARFGEF3, FAM162A, C1orf122, MGAT1, GLCE, ALKBH8, BICD2, ZNF737, MSI1, BRCC3, NPHP3, DLD, ADRM1, DCTN4, ZNF497, STAT6, HNRNPA1,
MIR3178, TMEM60, INTS15, NDUFS7, PDK3, C15orf61, NT5DC3, ZBTB8A, FAIM, GAREM1, TIMM17A, ANKRD34A, AP4B1, CA5BP1, LSS, UBXN6, WDR87, KBTBD2, ZSWIM1, PICALM, DBI, ERICH6, PAXBP1-AS1, BORCS7, ST3GAL6,
TPMT, INTS8, ACAD8, UBB, PTPN23, SND1, PARPBP, ZNF761, EIF2S1, ATP5MC2, TMEM243, RAD1, KIF13B, RNF43, EIF6, RRAGA, MIR4708, EIF4E3, RBL1, NAB1, ZNF154, DENND6B, TSR2, COL25A1, UGT3A2,
TM9SF1, XPO6, FDPS, IRAG1-AS1, RCBTB2, FAM199X, NFRKB, PDCD7, COL24A1, RFK, HMGXB3, PITPNB, C5orf22, KDM3A, QSOX1, NCOA7, GPATCH3, UST, CCDC138, GABPB1-IT1, SULF2, PIK3C3, HRC, SNORA17B, DNAAF10,
ZNF454, DNAH14, LIN9, MIR1915HG, EIF4EBP3, TWF1, SPAG17, UBLCP1, CENPL, GTPBP8, TOB2, RPF2, TMBIM4, NDST2, FBXL20, TMEM135, DIS3, CD72, TIMM22, HEXB, SPIN1, MAT1A, WDR19, TMEM208, EEF1D,
WDSUB1, RNF26, CENPN, ISOC1, DPCD, KHSRP, DNAJC25-GNG10, TMEM267, ODF2, RANBP1, GLRX, CPSF1, KLK8, EMG1, NANS, TRIM33, PKN2, NHSL2, ZNF629, MRPS11, METTL3, LOC283335, RAD21L1, RBM48, MTBP,
RIBC2, PATJ, GSS, GARRE1, PHKA2, ILF2, SPATA6, ARL15, TRIM14, SPSB4, PCTP, RGS2, TYSND1, PMM1, TMPO, KIAA0586, RTCB, BEND6, KPNA2, ZBTB43, SLC12A4, BBLN, CTNNAL1, GALNT13, UQCC1,
OXA1L, DHX40, EIF4EBP2, GJB7, SNRK, SNX16, NBAS, GINS1, CCDC107, WASL, CCT8, ZMYND12, MTFR1, NUDC, FLJ37035, TRAM1, ZNF286B, ZBTB34, UBXN1, DISP3, ERH, SCAND2P, WDR91, MAP4K1, SLC27A6,
ZNF212, DUSP12, UBE2L6, SMNDC1, TXNL1, MIR1281, CC2D1A, CFAP43, ABL2, POLR1F, ZNF565, FBXW2, ORAI3, JAGN1, G3BP1, C1D, LCLAT1, AFMID, USP11, RANGRF, MCTS2, DESI1, ALDH6A1, ASNS, UBE2A,
CKLF, BORCS8-MEF2B, OSGIN2, PTTG1IP, CCDC66, MBD1, SART1, ZNF568, NIPSNAP2, RPL7A, NPHP3-ACAD11, RAB32, COPB2, PPP1R21, MIS12, ARL5B, KATNIP, MIR183, ZNF85, RCBTB1, MTCL3, PIDD1, SLC4A3, BUB3, ZNF574,
PDXDC1, C1orf174, SNRNP40, PRDX5, MRPL37, ZNF566, XKR4, ZNF529, AGPS, APOBEC3G, RPS6, STARD7, NLGN1, KIZ, PAFAH1B3, INO80, TECPR1, RNFT2, PI4KA, TMEM14B, TMOD3, ADSS2, DERL2, RBM23, ARHGEF39,
PRMT2IP, IFNAR2, PRKACB, RBM22, FBN2, CCS, RRP1B, NPRL3, RFNG, NSMCE1, UBASH3B, CKAP2L, ECHS1, EBAG9, FPGT-TNNI3K, NBPF1, MIR4523, PIP4K2C, USP39, NEFM, FKBP1A, KLLN, IPO8, C11orf58, CHRAC1,
RAD51AP1, PNRC1, PKP4, MAIP1, FAM174A, VEGFB, SDAD1, DRAM2, SUSD3, FBXO45, ADCK2, SOCS1, TMED7, BCL7B, GCC1, MFSD1, ENOSF1, IGF2R, CNKSR3, PTRHD1, EXT1, CTNNA2, MRPL39, EPRS1, KIAA0513,
MIR1292, RFC3, F3, CCNDBP1, VPS18, ZNF138, SPTBN1, NHP2, ATXN1L, SRF, ZGPAT, CCDC87, NSMCE2, MAP3K7, FMN1, PDZRN3, ZNF223, CHORDC1, GLB1, LOC150776, SCAMP2, JARID2, ADAMTS15, SLC2A6, YIPF2,
IRAK1BP1, TONSL, ELOVL7, ZBTB11, HMCES, SLC35G1, SFXN2, CLTA, INSM1, ZDHHC12, MAPDA, ADAM23, NSD1, ABHD1, ARMC10, SELENOS, RNF141, YAE1, SETD3, FCHSD2, DIXDC1, SPPL2A, ATPAF2, PSMG1, LOC644554,
FYRD1, PANX2, POLE4, TRIAP1, FKBP15, RIC3, CEP170, CD2AP, ENPP1, CCDC43, ZNF573, PCDHGA11, C6orf52, PSCA, MIR4322, ACAT2, NDUFV3, NSL1, PCM1, HYI, PEX13, IKBKB, ZNF343, IER3, RPS6KB2,
ANXA2, COPS7A, CHST3, DTX3, COPG1, TOLLIP, DLAT, MRPL32, TMIE, ARHGAP8, TIMM9, POLR3GL, NADSYN1, DENND4A, RABEP2, PHETA1, TRAPPC2, ZNF808, TIMP1, BCS1L, AADACL3, ZDHHC13, GTF3A, GAREM2, BORA,
SLC35E2A, TRMT10B, PLEKHA8, MLLT3, BCL2L11, COL4A6, HAO2, BNC2, MIR320C1, FBXO42, INTS7, PAIP2B, SPRYD3, TRIP12, FAN1, MIPOL1, LEKR1, ZNF598, FADS3, ARHGAP12, TAF2, RSPRY1, UBE2N, NDUFAF3, ZNF740,
GGCT, TMEM79, EPC1, FAH, TSKU, ZMIZ2, ENTPD4, QTRT2, LOC100133315, AP5M1, GRK3, ZSWIM2, RANBP9, GEM, AURKB, MRPS33, SMYD2, ZNF77, ATRIP, GUF1, FUT4, RHOG, MRPS30, MRPS2, TASOR2,
UBE2J2, RBL2, UQCRC1, GTPBP10, LOC100272217, CCP110, HLCS, TUBGCP6, TSLIG3B, FRMD6-AS1, LMTK1, DTWD2, PML, SNAPC3, TPD52, HAUS2, STAU2, ECH1, UPK3B, PUS1, CHRNB2, BUD31, MRPS27, ASPHD2, AP1M1,
INTS11, RRP7BP, ZNF83, ZNF169, LSM7, SYF2, CCDC97, DHRS7B, CWC25, SMG7-AS1, ZNF333, VPS28, MPC2, ZNF410, STON1, KIF16B, MYO1E, SNX32, ZNF786, THOC2, SHLD1, RHOC, TEX10, WDR48, ARAP1,
SZT2, KCTD8, SNTG2, ST20-MTHFS, MAEA, TTC13, MECP2, CYP51A1, IDUA, TMEM237, MYH14, LOC100133091, NSMCE3, LSM14A, ITPKC, NCAPG, PPIA, ZNF252P-AS1, GTF3C3, GINM1, SMIM13, UTP23, PBRM1, ABRAXAS1, RPP25,
SNX13, MORF4L1, KCNC4, MIR4469, LRBA, LOC344967, WWC2, MIR4697, KCND2, RRP9, ZNF579, PA2G4, TMEM26, ZNF461, VCF2, NDUFA9, PWAR5, SLC16A9, FBXL5, WBP4, NMNAT2, ABCB4, PHLDA3, ABCA2, RPA1,
RBM4B, ZNF184, RDH14, LOC100289495, ACSM3, ATF4, BOLA3, TAF1C, CPD, KIF22, S1PR3, OGT, FGFR1, ALDH4A1, C1orf53, CDC42, GNPDA1, SNORD1C, PCGF1, SGSM3, ZBTB49, MESP1, WWC2-AS2, PIGT, KIF1B,
CHST6, NFIA, DEMA1, PFDN1, ARPIN, NUDT1, DNAJC27-AS1, SFSWAP, NELFB, ABRAXAS2, KSR2, SRD5A1, TTC8, SLC71A3P, DFFB, ACBD4, NAP1L2, ZCCHC17, ZWINT, SPPL3, IFI27L1, GAA, ZSWIM7, CFDP1, ZMYM6,
SNORD59A, DIP2A, METTL23, ARL8B, FNIP1, BRPF3, PLAGL2, METTL2B, CMTM7, TMEM106B, PMM2, SEC61B, PEX2, NIN, C4orf36, RNASEH2B, BLTP2, KPNA3, EIF1B, HSF2, DHODH, MRI1, STMN3, GJC1, CHTF8,
DBT, IRF2BP1, GRN, PEX19, HYAL2, ZNF211, KLHL28, FAM117B, MFSD2A, IFT70A, AP5Z1, MIR320A, MED25, AARD, LMAN2, ZNF391, KIN, ERMARD, STPG2, TP53, LOC100507373, SVIP, TSPYL1, SAP30L, LOC100505715,
SMYD4, SMAD5, SUGCT, TADA2A, TMC7, ZNF32, TADA3, MTG2, IGSF9, MTRES1, EDC3, MOB3C, PPM1H, ERAP1, RNF182, NAPB, PIGG, ZNF414, SIKE1, PARL, ACBD3, DDX60L, SCYL2, ERI3, TOMM5,
EFNA4, DNAJC11, DDX60, COA3, ERCC6, FEN1, PPIL3, KCTD21, DCP1A, ATP5MC3, PPM1G, KLF7, CSTB, PLOD1, B3GALT6, LOC100506844, UBR4, EFHD1, NPC1, ZNF846, PPP6C, MACF1, KRABD4, ZNF641, SMIM11,
XTBD1, INSIG2, ASAH2B, ALAS1, SCARB1, UQCR11, RWDD1, PRDM4, ADM2, PGAP1, R3HDM4, RPS6KA5, ERCC8, TPR, RAB5IF, CDK11B, AKAP9, CCNE1, CCSER1, DNASE1L1, ZNF408, MIEF1, ATM, SYNJ2, RGS19,
UACA, ATP6V1B2, WWOX, ARFGEF2, HIKESHI, MYD88, CES2, CDPF1, KLHDC4, MOCS2, SEC23IP, HDHD5-AS1, SEPTIN11, P3H1, DDX31, TMEM11, CARD8, TIPIN, ZFP82, RTTN, LCMT2, TFAM, AK9, CLN6, MIR3124,
STAM2, ACAP1, PLAAT5, DKK3, TMEM183BP, ASB1, TMEM131L, COX16, PPFIA1, SLC22A15, MORN2, BLOC1S3, FAM222B, JPH1, EPM2A, POLDIP2, UQCR10, PRR5-ARHGAP8, ADAR, VAPB, ACSF3, RPL22L1, ABCA11P, RPN1, ENHO,
LENG8, P2RY1, ZDHHC7, TMEM43, C3orf62, TPK1, GPATCH2, BLOC1S5, CCT6B, RFC4, RMC1, ATP5PF, LOC100288842, RELCH, SNORD36C, ARHGEF3, DNAJC17, TIMM13, FBXO24, UTP20, ELAC2, AKAP13, TNFRSF6B, FAM201A, MEX3B,
TTC28-AS1, ZNF501, SCNM1, GGT7, RAB34, DUS2, STRADA, MKRN2, MYCBPAP, BABAM2, TIMM29, PEA15, CCT2, SLC27A1, FBF1, ADK, ABHD12, PPP1R12C, ZNF766, NT5M, PLK4, RAB21, AP1G1, CACNA1A, ATMIN,
MRPL1, MAP3K6, NAPG, KDELR2, MIR4683, VILL, NUDT16L1, DENND10P1, UAP1, METTL25, URM1, FBXO3, ASXL2, NDRG2, DNAJC10, FBXO5, HVCN1, C18orf32, CSMD2, CT62, DCHS2, ZKSCAN1, ZCCHC8, TOX4, MIR639,
CD40, ZRANB2, STAG2, TBC1D23, ADAT2, LOC729970, ZNF141, HEMK1, ACAD11, DHX29, CDK19, ODAD3, CRTC1, PLD3, SENP3, RHOQ, CXCL3, BCL9, MTHFR, PPID, PRKRA, SGSH, SPRING1, MTHFS, BBS7,
DHX34, TRIO, CDK7, KLHL18, PLAT, ZFYVE9, STMP1, DYNC1LI1, KBTBD11, SCYL1, SAMD12, SUPT6H, DPF2, ZNF326, NDNF, CYB561D2, TRMT2A, GMDS, PTGDR, MRPL50, GARIN5A, CCDC122, MOSPD1, CXorf38, CYB561A3,
EXOC5, RBMS1, MRTFA, MED28, ATP5PO, POMP, CYB5R3, SLC15A3, MEIOC, MIS18A, HSPA2, RELL2, STK38, HOMER1, CAMK1D, FEM1A, SNORD77, PBK, F7, ZNF815P, SUGP2, CYCS, NDUFB1, DPY30, FRMD5,
TRIP11, RHBDL2, ZFPL1, CETN3, ZNF148, DGUOK, ZNF689, ENPP4, UCK1, SEPTIN7P2, KCTD18, NUDCD3, ANKRD16, SMIM24, TMEM216, GPR139, MRPL58, ZNF234, SLC7A5P1, FAM110A, MYO3A, RFFL, AGL, AP1B1, MXRA8,
PKIA, MFNG, JPH3, GNAO1, GTF2H1, LMNTD2, SERPINE2, PSMD12, DNAJB6, ZNF639, BRME1, C3orf80, EIF4E2, ARL11, RNF170, NCOA2, ZC3H15, MGC72080, SPECC1L, PLS1, KIF3A, CNOT10, ZNF623, YARS2, CIAPIN1,
PALS1, ANTXR1, TESK1, GET1, CCDC86, ZSWIM8, GPAM, RNF19A, ZNF286A, FBXO44, FAHD1, SLC38A12, ARMCX5-GPRASP2, REV1, YARS1, SUOX, RGS7BP, SEH1L, POLR2I, ELOA, TIMM8B, STRADB, MAP4K4, PAK4, GPC1,
USP7, LOC151484, CMTM6, SANBR, IQCB1, SIK2, ARF4, DNAJA1, ARPC4, BCLAF1, BUD13, FTH1, SMAD3, PPIH, ALDH2, ZNF446, PLEC, RPUSD4, UTP25, ZNF839, DPY19L4, CNTLN, TMEM209, DNAJC8, TMEM53,
FAXDC2, TMEM203, OXSR1, NOD1, SPATA24, FAM149B1, ALCAM, AUH, CCT5, UBXN2B, FAM133A, CHLSN, ECD, IPO7, CD2BP2, CEP135, HSPB6, LPCAT1, CPVL, CEACAM1, MIR3184, CDC14A, UCKL1, TM2D3, HPD,
PILRB, SDHD, DENND2B, CTR9, LTO1, CCPG1, TYW5, NCOA4, GTSE1-DT, ANKLE2, FCHO1, ZNF428, MRPL28, TMEM258, CLCN4, RPP30, LOC285074, HPS5, DNPH1, CP, DDX24, GRB2, MTHFD2L, SAV1, HCFC2,
NHEJ1, DRC10, BRWD1, DCAF1, PEG10, AFG3L2, SLC35E3, DPY19L2, SF3B1, DCDC1, ZNF876P, TIAL1, ZNF337, TMEM161B, SLC31A1, CFAP57, DUSP4, LAD1, DNTTIP2, PVR, MED7, ZNF318, SNW1, TSNAX-DISC1, SOWAHC,
CKM, DYNLT5, SPRYD4, C22orf39, ZNF511, QTGAL, HM13, SLFN5, NCAPD3, SEPTIN7, ZNF268, XRCC4, DDX59, TBC1D31, ZNF22-AS1, INO80C, SEC16A, STN1, KAZALD1, CEBPG, ZNF595, SNORD138, RTKN2, CR1, LOXL2,
MGMT, LINC00310, PSMD4, MIR4707, ATP5MF-PTCD1, TLL2, GGH, GATD3, CARD8-AS1, GNB1L, GTF2I, SGF29, LRRC34, HRK, ARPC1A, ZNF10, SLC35D3, EPB41L4A-AS1, CEP83, FSAF1, LAMTOR4, ARIH1, ZNF275, RHBDD3, MIR191,
NCBP3, ANAPC7, RNASEH1, ZNF335, ZNF213, PYROXD1, MYLK, MT1X, NOPCHAP1, TIA1, SURF1, ITIH2, NAA38, DPM2, MMUT, TAF13, TAF9, PRKAG1, TBC1D2B, COX5A, CCT7, TATDN1, TSEN15, AVPI1, PIAS3,
NUBP1, MRPL47, LRRC75B, DLG1, SLC47A2, HDAC11, PMS2P5, HDAC3, ARPC1B, VCPIP1, RTL10, CDH10, NRAS, PPIL6, MORN4, LIN7B, XPC, ZNF638, ZSCAN22, SENP5, PIAS4, TMEM120B, PNPLA6, LRR1, PSMD9,
RNF169, WDR45B, FAU, DCTD, C15orf40, TMEM123, RFX1, EIF2A, ATG9A, SPTY2D1, SERPINF1, ZNF530, KLHDC3, ZSCAN30, FBXL13, NUP210L, FLCN, SMC5, FN1, EXOC3, CPLANE2, SLIRP, NRBF2, CEP162, MRPL30,
ST3GAL3, LRTOMT, CLYBL, COMMD4, ZNF784, DNAH10, MKKS, MIR933, FLVCR1-DT, ICA1L, GOLGA8B, SERHL2, SPCS1, EMILIN1, FAM227B, GXYLT1, PANK3, GOLGA1, GID4, RNPC3, BRD9, QTMAN, AFDN-DT, BAG1, TNFAIP6,
DICER1-AS1, ARHGEF17, BOD1L1, RBX1, ZC2HC1A, ZDHHC9, SH3BGRL2, ABTB3, ZC3H18, PAPOLA, IFT88, TACO1, CTXN1, MRTO4, CDK14, PRMT3, EIF3B, ZNF695, HYOU1, ARIH2, NDUFA8, RBM14-RBM4, AMIGO1, PCOTH, HNRNPAB,
NMT2, NSDHL, PLPPR5, EDF1, NUP107, PCNT, TXNDC16, APMAP, ZNF417, DPM1, KCNJ11, HEATR6, SNHG7, LOC439994, PLK1, DCAF12, MST1R, ELL, EED, KAT7, DTX3L, FUT8, SPA17, PSPC1, ATP6V1D,
ANKRD18B, C20orf203, RBM27, LRIG2, IP6K1, CAMLG, TAF4B, CNNM2, PICK1, MYPOP, FAM76A, MTMR10, TMEM42, FCF1, MPZL3, HTR3A, SCFD2, ACBD7, APH1B, MLF2, PSMC1, PSMC6, EPHX2, FDXR, ZNF23,
RASSF4, OSGEP, LRRC57, TMEM260, TRIM3, AAR2, SAC3D1, TBC1D2, COG5, CWC15, MORN1, SAP30BP, UBTD1, TPM2, CLIP1, RNF167, SHTN1, FLJ30679, ENO4, CDK2AP2, SH2B1, KMT5B, CA12, ALDH3A2, MTREX,
CACNA2D1, STUB1, CYB5R1, RNF4, CCNL1, ZFAND2B, APOBR, TMEM87B, RAPGEF5, RGS5, ULK2, LMBRD2, SLC9B1, AP3S1, WASH2P, SAR1A, RAB4B, NAT9, SNORD45C, CDC26, TNKS2, PGM2L1, MAFK, TCP11L2, ANKEF1,
REL, RALB, SENP3-EIF4A1, GFER, POLR1H, RMDN1, NLN, CHMP5, SFT2D3, ZNF382, SNRNP25, LOC100506083, GPC4, DOK4, TUFT1, SSH3, EFS, PRSS27, SPAG7, CRIPT, RAB12, FIRRM, RPL9, MIR4785, COMMD10,
TRMT112, TMEM33, ATOSA, NOP9, KGD4, ZNF543, PHAF1, EIF2B5, KIF27, NUP35, SSTR3, AKAP7, PIGK, HSF2BP, DHX57, SCO2, NTN5, KRT7, DAGLB, ACTN3, LOC100630923, DHDH, HGSNAT, CARMIL2, CDC42BPB,
GOLGB1, LRRC49, STK39, VDR, IRGQ, OPA3, SERBP1, EMC8, PLEKHO1, NKD2, SNTB2, OCIAD1, RPL34, MESD, HSD11B1L, PSMB2, PSMA5, DUS3L, CDC25B, AEBP2, SPATA17, ZNF79, TRIP10, GAS2L3, C1GALT1C1,
NALF1, SOAT1, POLRMT, HFE, SNRPC, RNF216P1, DGCR6L, SETD2, POLR1E, AIFM2, ERCC3, TTC32, RACGAP1, NDUFB9, LOC286190, CCDC93, GTF3C5, VTN, MAPKAPK5, ENO2, RANBP2, NUP93, RNF103, KDM5A, MSN,
OPHN1, CSNK1G1, MAGED1, FAM221A, MSRB1, MED27, MARK1, HSPH1, ERCC6L2, THAP5, MED17, BECN1, MARCHF3, RARS2, CNN3, RBAK-RBAKDN, SULT1C4, COX5B, CFAP210, HAUS4, RPA2, D2HGDH, MIR4442, RASAL1, RSU1,
TGDS, GLS2, FNIP2, RPP38-DT, RBM8A, TCF25, TMEM214, TRAM1L1, KIF6, SEPTIN10, LRRC27, LINC00339, ITGA1, WDR26, HFM1, NTAN1, API5, MLN, APRT, SH3TC1, RPS26, FDXACB1, SLC10A7, LSM3, ZNF395,
NME6, STOML2, SMCHD1, CELSR2, CCDC18, CHMP2B, NT5C3A, MIR539, LIN7C, C22orf15, ZNF181, TBC1D32, THAP12, MAGOHB, ACADS, ODAD2, RPGRIP1L, MON1B, LINC00311, ECHDC3, DTYMK, DENND1B, KDM5B, SNORD12B, KBTBD4,
ST8SIA6, NDFIP2, PSMB7, C6orf89, IFNGR1, CARNMT1, SFT2D1, ACY1, ZNF41, CENPM, ALDH9A1, PRPF4, TIPARP-AS1, ZNF487, ZNF71, ATP5MG, GPC6, PPP1R37, INTS10, PCGF6, CAMKK1, COG7, ZNF805, NOL10, MIS18BP1,
RRAGC, ITCH, N4BP2, RNFT1, TAF5, MARCKSL1, DORIP1, RFC5, ODF2L, ERMP1, TUG1, MINDY3, PPP4C, OSBP, MIER2, LRP10, RNASEH2A, ATAD2B, TPCN1, RNLS, TMEM248, CEP85, HERPUD2, ZNF43, SLC25A32,
LSM1, RLIG1, FADS6, LOC643542, GRHPR, GMPPB, ZNF518A, ZBTB39, ZNHIT1, LAMA2, ST8SIA2, ITPR3, TRMT61A, MMAB, ZBTB7B, ANKRD12, SAXO6, PIGC, HNRNPK, UFC1, CEP63, CCDC191, MRPL55, ZNF271P, PRORP,
AIP, RPS6KA6, DNAJC24, NMRK1, PYROXD2, IFT74, DEPDC4, ZNF331, BLTP3A, MND1, LYAR, SLC49A3, RBSN, PFAS, RMI1, LSM6, MIA3, PHKG2, FBXO34, COL6A4P1, NUP50, GTPBP4, GSTO1, SPTLC2, SNORD96A,
SPG11, FAM110C, PREB, BAG4, SNORD79, CENPE, ZFP42, TMEM185B, IFT43, TOMM20, XAB2, SLC38A6, CAGE1, FBXO11, SERAC1, ARHGAP5, CEPT1, LEF1, RGMA, MCTS1, PIP4P2, VPS37C, WDR17, CHAC2, WDR55,
BRK1, SDR39U1, SKA1, CCDC159, UQCC5, LRP6, FPGT, SNORA50C, CENPW, NUP210, KIF18B, CRYZ, CLDN7, S100A16, CPAMD8, TOP3A, GLYR1, ZNF266, TTLL5, IPO13, CDV3, RNF217-AS1, DHPS, FLACC1, TFAP4,
ZNF584, TEAD2, DBIL5P, SLC35B1, PPHLN1, PCBP1-AS1, DNAJC19, DUS4L, TMEM44, NLRX1, PTPN14, SIRAL1, TMPPE, CHCHD5, LOC646626, CBFA2T2, ARMH1, OSER1, ZNF546, AP1M2, DCAF8, ZNF767P, NEK9, LRRC59, HSD17B11,
MARK2P9, SIGMAR1, RAB40C, ESPL1, ASAP2, USP47, BLOC1S6, ZNF430, MSANTD4, MVD, SNORD100, HSPA13, YIPF1, SRFBP1, FDX1, ANAPC15, NSA2, EXOSC8, THBS3, H4C16, SMAP1, MCUR1, PDZD8, BLZF1, CCDC174,
NCSTN, COQ4, SLC35A3, CAPN5, POLD2, ZSCAN9, TATDN3, SEC61A1, RASA3, PMS1, IDE, LRRC4C, MCEE, TCEAL9, ZBED4, ANO5, CENPU, BLM, LOC100129361, LRAT, YWHAH-AS1, VWF, EFCAB13, OGFOD1, MRPL38,
POLG, EID3, PEX6, CENPBD1P, FKBP1B, LRRC8B, SPIRE2, SCG3, DHX38, TRAPPC11, TUBGCP3, TRMT10C, SNORD45A, AFTPH, SPATA33, COMMD3-BMI1, SNRPF, ZNF527, TSPAN13, DCAF10, WDR59, ZNF471, MMP19, SAAL1, PSMD13,
SNORD16, TROAP, KCTD16, ITPR1, SLX9, ZNF644, IMP3, DYNC2I2, XXYLT1, SMYD3, ST7L, HEXD, PCDHB2, KPTN, TMEM198B, TMEM41B, DNAJA3, TSPAN31, THUMPD2, STAMBPL1, CCDC6, MPHOSPH6, MRPL13, TMED1, E2F6,
RSBN1, TSPAN9, MTHFSD, ACAA1, GYG1, NUDT16, PEX14, AKR7A2, FAM47E, INTS5, UXT, METTL2A, ARSJ, MLEC, ARL1, NCLN, PLOD3, CCDC102A, SULT1C2, BCKDHB, ZCCHC18, LINC00309, AFG1L, WDR4, RAB8B,
VWCE, RBCK1, TMEM63A, RALGDS, HSPE1-MOB4, ECSIT, HSPB8, ZNF585B, RPL15, ZDHHC16, CAAP1, RIMS2, STARD3NL, ZFYVE16, PRRC2C, KDM4D, H1-2, RASL11B, STX17, JMJD6, STPG1, LOC284294, MICU2, COX4I1, NUB1,
MMP10, FHIP1B, SLC17A9, ARL2, STX8, LOXL3, ZNF418, XPNPEP1, BBS4, CPNE1, RAB30, TSPYL4, GOSR1, NOP16, TMED7-TICAM2, SRP54, TAGLN, RASAL2, ZNF276, ZNF549, TMEM120A, ARHGEF40, CFAP20DC, C21orf58, MTRF1,
BAX, LRRC1, XKRX, LOC652276, NPRL2, PRKAR2B, SPIN2A, ITGB1BP1, FNTB, PJA1, BET1L, SELENOM, COL5A1, GJC3, GPCPD1, SMUG1, PRELP, AKT1, BLVRA, CASC2, PTPN1, ESRRA, ZFP30, DCAF15, ARHGEF16,
ALYREF, PDE12, BSDC1, SNX30, CAPRIN1, TSEN2, ELAVL4, CTDNEP1, TRIL, KLF10, SSR4, STAR, STX18, SKA3, TRAPPC2B, PRUNE2, CWF19L1, HNRNPR, ECI1, MIR3619, JMJD8, PPP1R7, BANK1, FBXO7, MRPS31,
TBC1D9B, RITA1, AMACR, GLG1, HACD1, DBR1, SREBF2, ZNF214, HNRNPUL2, PNPLA5, IGF1R, DSE, WDR36, SCUBE3, TEX30, MIF, RNF38, ADNP2, CEP120, GPR75, GREB1L, MAP3K3, EIF3L, CIMIP2B, SUGT1P3,
RPL27, ULK3, ZBTB10, COX7C, ZNF135, LOC100130950, NMNAT1, COPG2, CEP76, PHC3, USP51, COMMD3, FBXO48, MRPS9, FLT3, FARS2, SRSF6, RTRAF, CDCP1, NUP85, PRELID3A, FLYWCH1, OSTC, HARBI1, GFPT1,
ZNF445, LOC389705, TMEM94, ZNF140, DMAC1, TOR3A, VAMP4, ARF1, ENY2, ZNF304, ERCC1, RAPGEF6, MYH7B, CDKL2, TFPT, MIB1, QPCTL, DLGAP1, STK32B, TXN2, UBR1, POLD3, APH1A, PPP1R3C, PROSER2,
TM7SF2, GGN, TRMT5, CABIN1, ZCCHC4, RIOK2, MBLAC1, METAP1, ECE1, TPRKB, UNG, CDO1, SLC26A11, TLCD3B, ANKFY1, ANKRD13D, DISP1, USP42, ADPRS, ACOT7, IMPA2, HERC1, PAFAH1B1, OXR1, WASHC3,
LOC100507250, RBM19, TOPBP1, ABCA5, NCKIPSD, ZNF18, RPRM, LRIF1, EIF2B4, RBM17, MACROD1, GHDC, GOSR2, YTHDC2, PUM3, TMEM179B, FKRP, LCOR, U2AF1, CIBAR1-DT, ZRSR2, TMX2, RRN3, RNF149, SH3BP5L,
MRTFB, FANCG, TMED4, MMGT1, PYCR3, ZNF415, ZNF738, NEIL3, SEPTIN9, TNRC6A, CSAD, CTDSP1, GOLT1A, KTN1-AS1, HJURP, GTF2E2, ZNF24, BBS2, PRICKLE4, ATP6V0B, EXOSC5, ILDR1, GPATCH2L, MSANTD2, AFG3L1P
